# NRF1 K562 HG19

Organism: Homo sapiens
Source: ChEA3, ENCODE ChIP-seq library
Content: genes bound by the factor in one ENCODE ChIP-seq experiment

Putative targets (1821):
CKLF-CMTM1, NFE2, SNHG3, UCK1, XRCC2, CNBP, VPS13A, RELT, SYS1-DBNDD2, DNAI7, TSLIG3C, MRTO4, ZNF583, NBPF3, FBXL5, HIGD1A, SENP7, S100PBP, BTBD1, ABHD10, SKA1, NAA16, JPT2, RAB4A, RPL37A,
GPSM2, GTF3C2, PPIL2, ZC3H14, SOAT1, HSPA4L, GPATCH11, TMOD3, EAPP, KNL1, IQCC, TBC1D12, PABIR2, PIK3R3, ODAD4, CHMP2B, ZNF665, SELENOT, HIBADH, VTI1A, DPH6, INTS4, NOC4L, RDM1, SIRAL1,
KIF3A, GNAO1, DPH1, CUTA, RETSAT, RABGGTA, RPL34, IFRD2, SFMBT1, RNASEL, NUMA1, B3GALT6, RBM19, ERGIC3, BLOC1S4, RPS6KA1, ZNF14, POLR3H, GANAB, CBX6, PSMG1, BLOC1S5, LINS1, ACTR8, KIF2A,
API5, D2HGDH, EEF1G, HSF2, NDUFB4, FKBP1A, RPP30, TBL2, SURF6, LIG4, HYAL3, WDR20, CHPF, PRIM1, TPMT, PPP2R1A, STXBP2, DYNLT2B, MIPOL1, SYPL1, RAB1A, RPS10-NUDT3, SDCBP, PIGO, THOC1,
PUSL1, CCNH, DOHH, ICMT, ZNF518B, GLRX3, AATF, SRSF9, DAW1, MTPN, FNBP4, FADD, CIAO3, ZNF285, BRPF1, H2BC21, PRPF39, SF3B1, THAP5, TRAPPC4, MILIP, CC2D1A, SRSF4, NSMCE3, DPH3,
DISP2, IL17RD, EIF5B, NANP, EIF2B3, ERI1, MAD1L1, CEP85L, RAB12, HNRNPH3, TMED9, DDX12P, RPLP2, ZNF644, CCDC86, KANSL3, GOLGA4, SLC25A6, CCDC167, TEKT4P2, RAPGEF6, NOA1, NUP50, SPIN1, LYAR,
ZNF444, TERF2IP, VPS28, PSMC3IP, POLI, UBR7, LRRC61, PCMTD2, ZNF551, MECR, PPAN-P2RY11, KPNA6, TMEM14B, ISG15, ZNF761, KIAA1328, ARF6, LEPROT, LYRM2, NDUFB9, SLC30A7, PRPSAP1, LPCAT2, TMEM185A, UNG,
SNX8, RAB14, DUSP22, METTL25B, DTNBP1, CETN2, PIGL, SIN3B, PIN1, LAMTOR3, FAM185A, ZDHHC17, ARMC2, ZDHHC6, MED25, STAU2, ZFYVE19, CRTC1, SLU7, CKLF, BIRC6, GEMIN2, SLC12A9, SEC24D, WDR75,
ZNF706, ZNF37BP, LRRC42, SKP2, KLHDC3, NSUN2, CSK, ABTB2, RWDD1, CCDC191, NUDC, POP7, PTS, ZDHHC24, TMF1, DNAJC30, GTF2E2, CAND2, DGCR2, PIGH, UQCR10, TFG, SPG7, DYNC2I1, FBXL9P,
LRRIQ3, FITM2, RPRD1B, SNX14, ZNF571, PTK2, PPA2, FGF9, CCDC124, RABEP1, NDUFAB1, PITRM1, POMP, TARS1, AMZ2P1, DDIT4, RELL2, VAPB, TMEM170A, GFOD2, INSIG1, CBLL1, PUS7L, SETD6, SPSB1,
DHRS7B, ARHGEF18, MRPL42, SLC35G1, CLOCK, SRSF6, YLPM1, ATG5, JMY, NR2C1, S100Z, CEP76, KIF4A, RPP40, SRD5A1, ARL8B, GUK1, MINDY1, USF1, MMADHC, TMX1, DNALI1, PCMTD1, RNFT2, TFB2M,
PPP2R5E, KRTCAP2, PKMYT1, SUMF2, HEMK2, CD59, DHDDS, CD320, PMS2P1, DRG1, DNM3, WDR43, CASTOR3P, TBC1D22A, RPS24, NCKIPSD, ZC2HC1C, ABHD5, HACD3, ARL5A, HELQ, ZC4H2, WDR81, CLK1, DHX15,
RPPH1, RSBN1, WASL, GNL3L, HIGD2A, RNF146, CCS, MARCHF5, PACC1, SMYD3, L3MBTL3, ORMDL1, CEP295, SNRPB2, CDK5, PHB2, AQP11, DYNLT1, ZNF652, PARK7, DGUOK, CFAP52, ACAD10, PPP1R8, OPA1,
H2BC5, PLPPR2, UBA52, ZNF646, PSAP, EIF2B4, MTFMT, MAGEF1, EXOSC6, PALB2, YIPF2, GABPB1, DDX52, MYCBP, MCL1, KDM4A, RPS26, SLC39A6, RSRC1, STARD3, PIGF, BID, SLC68A1, UGGT1, ATP5F1D,
MIMS2, INSIG2, RGS19, RPS29, DENND6A, NARF, COQ2, PIERCE2, TOMM7, GNB1L, DGAT2, ARHGDIA, PEDS1-UBE2V1, CALB1, NAA50, PWP1, PAFAH2, ABCA7, YTHDC1, SLC3A2, MAP1LC3B, TRAP1, EPHX2, ZMYM6, ABHD13,
RNF38, UBE2T, GATAD2A, ZNF552, ZNRF1, DUSP14, FZD4, MLXIPL, SERBP1, ZSCAN32, LDB1, PSMD12, TMEM115, TSPAN12, SEPSECS, MTRF1L, SNX10, MTRR, MRI1, CHTOP, TRNAU1AP, GPN2, CNPY4, GIT2, ZFAT,
PRKRIP1, TXLNA, BUB1, FANCB, HSP90AA1, LINC01530, LRRC46, DNAAF19, MRPS35, STIM2, RFESD, FKBP1A-SDCBP2, CBX1, EXOSC9, SFI1, G6PC3, HM13, COX8A, RSL1D1, KDM5C, IMMP2L, DYNLRB1, COPS7A, PPFIBP1, FAABTP,
DHRS13, GTF3C1, ZNF765, MIR3178, SSNA1, SNRK, SND1, ZMYND10, PRMT3, DNAJC5, TRNP1, ATP5ME, SUFU, PPP1CB, SMC5, CC2D1B, PDCD4, TRAPPC12, GPAA1, ANKRA2, ZNF502, IDH3G, CDKN2C, DNAJC28, PPDPF,
HSDL2, MRPL30, POLH, PCMT1, OPN3, CEP120, TBC1D25, ELMOD3, FLYWCH2, COX18, FTX, DAAM1, IPPK, SGF29, CAB39L, VCF1, PPIL4, ATP5F1C, SBDS, RBM12B, RACGAP1, NELFCD, HTT, ZNF766, ZNF542P,
MBD1, EXOSC2, DDX19A, SUMO3, DNAJC25, DANCR, KPNA1, PRKAA1, UTP15, WDR33, SRSF1, ATG10, HDAC1, ZNF160, BCL7A, TMX3, NUDT4, TARBP2, TRADD, ETV5, ALAS1, RNF149, WRAP73, FAM24B, SMARCD3,
GAA, IPO7, DNAJB2, MTPAP, DNAI1, KCTD2, ALG6, EIF2A, STK38, ITCH, NUBP1, TOMM20, ZNF821, MKRN1, MCPH1, ATP5PO, RHAG, ZCCHC7, MAN1B1, MRPL12, ZNF287, LSS, FAM161B, HPCAL4, SDHAF2,
ZNF575, TMEM87A, OMA1, AMZ2, POLR1A, SRSF3, HDHD5-AS1, ACAT2, LYPLAL1, PACSIN1, VBP1, BLTP2, PNMA8A, STX7, SPATA7, C1QBP, CR1L, EID2, RFXAP, MTF2, TMEM43, SEPTIN11, SETD4, CUL7, POM121C,
PCGF3, DCAF8, HRAS, HNRNPF, CEP68, TIMM10B, CUTC, IDS, NUDT18, IRAK1BP1, GBF1, SBF1, ERCC6, AFF1, DDOST, ZNF548, PSMA4, TPCN1, PACRGL, NUDT7, SLC25A12, MAPK1IP1L, BTBD8, SLC67A2, ZNF490,
CFAP36, PGAM1, AKR7A2, PLA2G12A, ZNF624, ZDHHC16, TRAM1, NAPG, NF1, MICAL2, TNFRSF10B, CMTR1, RBBP7, LNPK, G3BP2, SPRY4, HNRNPLL, FBXO9, IFNGR1, CFL1, MED28, DPF2, AGPAT1, PLEKHF2, ZNF12,
CCDC97, INTS2, CDS2, TAB1, TSNAX, PRKCSH, CTDNEP1, GOLGA7, FSD1, KARS1, SPECC1L, SCN3B, SDR39U1, KATNA1, PLOD1, YIPF5, RFX2, ZC3H13, ZRSR2, POLR2J2, PREB, TSLIG3A, TARBP1, POFUT4, FLYWCH1,
DLD, PRPF6, TRMT1L, ASF1A, NGLY1, SPG11, MARS2, FBXO24, FSD1L, RAB11B, JMJD6, TXNDC9, LIG1, SNHG1, LETMD1, DSCR8, TMEM91, SEC23B, ZFYVE27, TAF12, BRD3, BTRC, OSBPL3, CBX7, CNPY3,
PDCD2L, SH2B1, SIL1, MMAA, CCDC127, DYNC1LI1, SSBP1, DHX34, ATG13, GGCT, DNAJC9, MYB, TOMM6, MCRIP1, PTGR2, UBXN4, PGS1, EIF4EBP3, MIR3936HG, ZBTB25, SFXN5, FDXACB1, TMEM208, CCDC150, EZH1,
MIF, METTL1, EBAG9, BCKDK, SRSF10, BBS2, MBTPS1, SBDSP1, TMEM106B, TRIT1, ASZ1, CEP131, CCNF, TNPO2, TBC1D15, CIPC, NRBP1, DLL4, CCPG1, TMEM184B, NDUFA6, AMN1, SPHK2, SERTAD1, ARL16,
KRABD4, SKAP2, LHPP, UBE2D1, CDC27, SEC31A, DNAJB5, SMAD5, NCAPH, TRIM23, CEP192, IFT54, NADSYN1, SLC49A4, WIPF2, MEF2A, OXTR, HIF1A, KLHL27, PDCL3, NRROS, PHB1, BLMH, DLGAP1-AS1, TMEM14A,
NIPA2, FBXO22, GMDS, MED9, SNRPD2, MAVS, PRPSAP2, COQ7, FUNDC2, NCOA4, HBS1L, SKIC3, ABCA5, SLC25A39, ETFDH, TATDN1, FIGNL1, INTS11, POP1, DNAJB9, ARRB2, MRPL22, NUP107, TMTC3, RGS5,
SHMT2, ALG9, CEP170, PSME3, AUP1, B4GALT3, CANT1, MPDU1, PPP5C, ZNF845, GEN1, WDR1, IFT70A, POLR2E, TMEM135, PPP2CA, DCAF12, COPS4, TBK1, RAD23B, LZTFL1, RPL10A, NFX1, PARP4, POM121,
TMEM175, RNF32, OBI1, SAFB2, ZMYM5, MRPS12, AP2M1, RNF168, DCTN4, TUBGCP4, GTF2H3, ZNHIT3, RGS9BP, ASNSD1, RPS6KB2, MAPK6, ORC5, YTHDC2, PDIA5, PRIM2, CEP72, NXF1, EIF2D, CEP85, H4C1,
DDX18, TDRD3, VPS37A, ZNF483, NDUFB10, LTO1, IER2, PRRC2C, PSPC1, SNRNP70, PNO1, CNST, SYCE2, TBC1D17, DDX5, MIR4519, TYW1B, TSTD2, PSMC5, GTPBP8, ELOB, RBM4B, TOR1AIP2, RABGAP1, RTN3,
PABIR1, AFG2A, GTF3A, CDC42EP4, ARHGAP28, FBXO42, ALX4, EID1, MIS18A, CHD1L, LINC00200, RPS19BP1, SBF2, METAP1D, GCDH, LCORL, NF2, LHFPL1, DEF6, ABCB9, MLX, SNRNP48, HARBI1, ARMC8, REXO4,
CDC50A, TBC1D20, DNA2, EYA3, SLC35D1, PRPF3, RTCA, RPL26L1, PI4KA, WDR4, ZC3H8, CKAP5, PIGV, NAMPT, HNRNPM, DAD1, FAU, TRMT2A, LINC00467, ARFIP2, CDCP1, JADE1, FAM234A, SSB, RSL24D1,
ZNF620, NRF1, EDEM2, PDZD7, SAMHD1, ZNF443, SNRPA1, TMEM209, ALG2, TM9SF2, C1GALT1C1, INPP4A, CTH, SPDL1, VMA21, SUV39H2, BOP1, DCTN5, DTYMK, AUH, EEF1D, UQCRC1, CLN8, ISCU, ACOT7,
USP10, IFT122, FIG4, ZNF391, TMCO6, VCPIP1, DYNLL1, EIF2S2, VPS4B, GSS, SLC25A32, DNAJB6, KIAA1586, CRLS1, POLE3, ZBTB49, CRYBB2P1, SEPTIN2, SFR1, PGLS, GAK, SPATA4, ARRDC3, SLC25A40, IP6K2,
RNF8, IBA57, ZNF324B, MAK, NOL7, TMEM120B, ATP5MG, ATOX1, SRPK1, ROCK1, FAR1, TMEM50A, SAFB, MPHOSPH6, CXCR4, ZNF701, UQCRB, FASTKD2, ARF4, NIT1, RCC1, PKIB, POMT1, ARMCX5-GPRASP2, ADPGK,
CPSF1, TAF4B, CNTROB, ATP6V1F, EPRS1, VCF2, ANAPC2, BTF3L4, ABHD14A-ACY1, ZNF329, CAB39, ATP6V0B, TEX22, PIP5K1A, KASH5, HMGN3, GNPDA1, CCDC43, BSN-DT, EXOG, CHAF1B, SPO11, ATAD5, KANSL2, ZNF585B,
UIMC1, EMC1, RAB23, RAD51, HAX1, NCBP2, CCDC102B, POLR2H, SLC25A5-AS1, KIF11, FAM234B, H1-4, FGGY, RRN3, PDCD6IP, UNKL, PTK2B, DCAF4L2, NAT10, CHAC2, GDPD1, AASDHPPT, VKORC1, EIF4G1, CDK10,
JAGN1, UBXN2B, SLC25A16, DSCR4, UBXN7, PFDN1, PPP1R12B, NDUFAF4, MIR4515, BLOC1S2, UQCR11, FLVCR1, DISP3, SNX17, ZNF786, ATP6V1C1, FXR1, UNK, ZNF30, CNOT7, PAN2, CENPK, ZNF484, EXT2, SLC25A36,
DNAJC19, GSR, DUSP11, TWF2, NAPB, MMACHC, AKAP1, ARFGAP3, UQCRFS1, RAD54L, SNRPD1, MYCL, DNAAF1, MT2A, CSDE1, GNPTG, RNU11, SIKE1, LDHA, ADAM10, MNS1, PCGF6, GLB1, POLE4, ZBED5,
GNB4, ABRAXAS1, PSENEN, USP21, LSM1, FARP2, TMED5, BCDIN3D, SIRT7, LRPAP1, YARS2, TEX264, ZNF487, CDC42, MED6, RBPJ, GTF2A1, HASPIN, TROAP, MDH1B, CSE1L, RBX1, PRORSD1P, TTLL5, LSM7,
SEC61A2, YTHDF1, MANBAL, ZFP14, ZNF879, NDEL1, ROPN1L, KAT7, ZNF559-ZNF177, REXO2, LRRC47, U2AF1, PRKDC, RMND1, WDR45B, ZNF136, ATP6V0D1, CALU, PDLIM5, COPB2, ACOT13, FBXO21, KIF2C, MITD1, COX7C,
DGAT1, SCAMP1, GRHPR, NAE1, RALY, RAD52, SMARCC1, ATP6V1G1, PURG, ROMO1, PEBP1, METTL22, TTC28-AS1, MYCBP2, DDX27, TRIM58, KDM1A, PAXBP1, CTCFL, IFT46, CPEB3, KAT2A, SFXN3, FIP1L1, SSH2,
KCTD21, CCDC61, SMYD4, SHPK, HERPUD2, IFT140, TSEN2, PIM3, MTREX, ZNF497, ASB8, SCML2, CDKAL1, UTP4, EXOSC5, MOK, ENTPD6, NUP214, WDR45, ZNF843, KIF9, ACTN4, SLC38A12, TCEANC, ARL3,
DCTN1, MTFR1L, VPS8, RPP38, PFDN5, PPP3CC, C2CD3, TRAPPC5, PDRG1, NDUFV3, TRUB1, ATG16L1, DECR1, MTMR14, SLX4, EXOSC10, NAT9, SLC37A4, TMEM38B, EEF1AKMT1, TPX2, TIMM13, XRCC1, TTC13, KLHL22,
SPTLC1, METTL9, PPCS, SOCS5, ZNF169, ARNT, SLC4A1AP, ZCCHC9, CNPY2, GIT1, RBAK, RNF216P1, BTF3, TRMT11, PSMD13, EID2B, THAP7-AS1, LATS1, SIRT6, ATG7, MLH3, TAF7, EPHX1, MOSPD3, BSN,
MRPS9, ZNF526, USP4, WDR12, FDX2, HDLBP, STOML1, IWS1, RPL14, CBR1, ARMC3, USP5, RNF114, MIEF1, EIF4A3, ASNS, SNHG15, DNTTIP2, MALAT1, BTBD7, PTTG1IP, PRP4K, ARPC5, CYLD, GLE1,
TAX1BP3, UNC93B1, NUDT21, NAA40, COG6, MTX2, GEMIN6, PSMD2, IFNAR1, LIMA1, MRPL15, DGCR6, RBL2, CYB5R4, TUBD1, ZNF251, ANGEL2, HAUS3, ESS2, COPS5, SMARCA5, MAPT, SNX1, RANBP3, GALNT11,
SLC60A2, ZFP1, RAB32, PSMA5, EARS2, CSAG1, ZNF546, PGAP1, SPCS3, HNRNPA0, RPAP3, HACE1, EMG1, METTL15, FPGT-TNNI3K, HINT1, MESD, MRPS25, AIFM1, CEP290, PEX6, GFPT1, ZNF585A, ZBTB17, TOMM34,
PMS2P3, UBE3D, PCNT, MS4A13, NUCB1, ENTPD3-AS1, TIGD3, COPG1, CPNE1, NCAPD3, CTNNA2, ZNF175, MAT2A, NT5C, TCF25, PFDN2, HILPDA, DAGLB, PHF14, AXDND1, CPAP, AP3B1, NUDT6, NDFIP2, H4C8,
CBX8, HMGCR, POLRMT, GTSE1, TPR, DRAM2, SOCS4, MOGS, SAE1, APOLD1, SPRYD4, ZNF215, PHACTR4, STRAP, SDHAP3, RPL10, FBXO7, NSMCE4A, RBM6, RSRC2, ZNF775, GAR1, CASZ1, GMPR, SYS1,
PIGP, GSK3B, NSUN3, SPAST, SMARCB1, TRIM37, SAT1, ALDH1B1, LUZP6, UBE2K, ZMAT3, STX12, MKRN2, EIF4B, CLK4, KIF18A, STX1A, IDE, PWWP2A, RSAD1, LRRC24, ULK4, PIGU, HDAC3, POLR2B,
NPHP4, APC, TAF8, ATG4C, OPA3, GPD1L, COPB1, BPNT1, CRLF3, ELOVL5, YDJC, CSRNP1, AKIP1, GART, MRPL20, ZNF281, TMEM53, BBS9, UPF1, NR1D1, MTG2, PTCD1, ZDHHC7, PEDS1, TUBE1,
ENTPD5, UFC1, TTC32, ZP3, ZC3H15, KIFAP3, NOP2, ATXN7L3B, COCH, FBXL8, MYBBP1A, DAP, EIF4G2, FBXO31, RBFA, MRPL55, NDUFA12, CLPB, PEX12, PVR, SSBP4, TIGD1, FAM161A, ATP1A1, POT1,
UBE2N, SRRT, SDCCAG8, NPRL3, TNFRSF12A, ZNF451, BLOC1S5-TXNDC5, METTL23, PAGE5, APBA3, CCDC12, ABCA17P, ITGB1BP1, NHP2, ABCC10, ZNF784, RWDD2B, IFT80, BCL2L11, SRR, ACADS, FAM168B, WIPI2, ZNF823, ELP1,
NUDT16L1, OLA1, TBC1D8, LIG3, CNOT10, MYO18A, ALDH16A1, SH3BGR, EIPR1, TCEA1, DLAT, TDRD7, ASCC3, POLG2, FASTKD3, SELENOI, MRS2, ANKRD49, SMG9, APOO, DOCK4, BRK1, SDHB, DGKQ, PLK3,
TMEM116, MRPL32, AP1S1, BCAS2, ABHD14A, KCTD13, MED4, USP16, DYNLRB2, TGDS, SAGE1, XRCC6, ATRN, SNAPC1, HNRNPH1, KLHL24, EI24, ZNF449, KRI1, GPATCH8, HMGA1, DCLRE1B, MEIS2, SWT1, ADAMTS6,
BBS12, ZNF347, ZFAND6, MAGEA12, GTF2H5, PDIA4, RNPS1, FAM86EP, GEMIN4, PAPOLA, DEPDC1B, RNF141, SYCP2L, BRCA2, RBMX2, CAPN7, RPL5, PPCDC, COX6B1, MIB2, ZNF770, OTUD6B, EFHC1, ATAD3B, LRIG2,
LCMT1, YIPF3, TMEM219, PSMA2, STARD4, RB1CC1, ZNF410, PLRG1, RBM7, FPGT, ACTR1A, NAA38, HDDC3, PRRC1, PEX3, MINK1, LRWD1, HPS6, AGO1, REEP4, ZNF445, CDAN1, FARSB, DNAJC8, WDR19,
ACAD9, CCDC116, ZNF184, UBA2, CHTF8, PHOSPHO2, RPS4X, NDUFV1, PPP2R5B, GLIPR1L2, NEK4, EIF2AK1, LUC7L, ZNF627, XPO5, PDK1, FBXL15, TMED3, ADH5, CNIH1, SIRT5, TNKS2, MIR3175, E2F8, ZNF653,
CFL1P1, FAM162A, RECQL4, ZBTB35, GNL3, RBM12, VDAC3, FANCL, NAA25, MRPL38, MRPS18C, ARPC1A, POLR1C, ANAPC10, ZNF791, CARF, MRPL14, NRARP, PPFIA1, GRPEL1, MCM4, PHTF2, ZNF669, USP39, NDUFA8,
ZFYVE16, PINK1, RPUSD3, PCCB, HGS, TRIM4, IFT81, YWHAE, MSH6, POP4, VPS13C, KLHL18, DUSP18, CAPZA2, UBE2G1, SAMM50, ZNF397, RAB3IP, RPS21, DOK1, DGCR6L, KDELR2, CCNB2, FUCA1, DIDO1,
TBC1D24, NDUFA5, ZNF674, ANAPC11, NCAPH2, NT5C3B, SAP30, ACTR6, TOR3A, UTP20, ALG1, SDHD, ATAD3A, MTCH2, STN1, PHC3, CEP43, COMMD2, DSN1, RPS16, GATD1, TMEM106C, CEP57L1, INTS5, FBXO4,
OTUD3, NUP85, SDHA, CD55, RBM23, DNAJC25-GNG10, RPA2, ABCF3, RNF216, SNX4, RABGGTB, MTHFSD, ZBTB24, SPPL2B, ANKRD26, APRT, SPTAN1, VHL, THUMPD3, TRIM59, VWA1, ORAI1, GRSF1, ANTXR2, CD47,
EXOC7, GTPBP4, AK9, WDR53, PRKN, JAG1, U2AF2, DNAJB1, LMCD1, MOCS2, CA5BP1, OXSM, HSD17B11, GET1, ZFR, EIF2B1, THUMPD1, EIF3L, VDAC1, POLR2F, GCHFR, PDZD11, CYB5R5, CHMP3, SLC35B3,
SOCS1, TRIB2, GPAT4, HACL2, RAD51AP1, CCNB1, GUSBP11, TPP2, CBX5, GDAP1, TCTA, TRIM32, ZNF883, UQCC1, LRCH3, KXD1, ATP5MC3, OSGIN1, HSPA4, ARSK, USPL1, PNMA8B, RTL8A, SLC30A5, ZNF324,
MIR1539, CCDC18, FRMD8, ETFRF1, GCAT, PEX16, MOB1A, FOXL2, PLS1, PIGT, PXMP4, NAP1L4, SUCLA2, PPAN, ZNF554, XRCC5, LIN37, GCLC, SPC25, NR2C2AP, NAPA, DDX11, RBM17, SCAP, SLC16A1,
RPS10, SNRNP25, CBY1, GOLGA1, WDHD1, GMNN, CISD1, DEK, ETFB, RAD23A, SLC25A19, ALKBH4, ERCC6L, GRIPAP1, PTP4A2, TBCA, RABIF, AMACR, LINC01816, ZBED11, OTULIN, NFYC, BPHL, GBA1LP, NRBF2,
HMGXB3, RPS15, FHOD1, NAXE, RAB35, CYB561D2, RUSC1, CCDC87, THOC5, XPA, IQCE, SPAG8, ERLIN1, NACA, HOXC13, MRPS23, ZMYM1, SYMPK, CEP20, VPS18, MRM1, STAT2, CUL4A, JMJD4, ACP1,
BNIP1, ZXDC, E2F6, CRTC2, KLHL7, SMIM11, TSNAX-DISC1, UBE2G2, DNAH14, MED18, UGGT2, ZNF638, UBLCP1, DBI, TDP1, DHDH, PCID2, POLK, RPL13, PARL, SPAG5, KCNK5, XPO7, CENPC, GNPAT,
UBAC2-AS1, TMEM186, SLC50A1, PRXL2B, CCDC93, FHIP1B, MAPRE3, SRRM1, PKD2L2, APLP1, ACBD6, POLR2J3, PCSK4, CDK7, RAF1, IPO9, SPRYD7, PLEKHA8, CD274, H2BC4, PYGL
